Organism: Aspergillus nidulans FGSC A4
Source: Gene Ontology annotations
Aspect: biological process
Evidence codes: IMP mutant phenotype

Genes annotated directly (1):
- ANIA_06695 (protein nmdA): acts upstream of or within, IMP PMID:16963627

Further genes annotated to more specific terms (2):
- ANIA_04546 (KH domain-containing protein)
- atp25

GO term: RNA stabilization
Prevention of degradation of RNA molecules.
Identifier: GO:0043489
Parent terms: is a regulation of RNA stability; is a negative regulation of RNA catabolic process
Child terms with annotated genes: mRNA stabilization (3)
